digestive system process
Rattus norvegicus, Gene Ontology annotations

A physical, chemical, or biochemical process carried out by living organisms to break down ingested nutrients into components that may be easily absorbed and directed into metabolism.

Identifier: GO:0022600
Parent terms: is a system process; part of digestion
Child terms with annotated genes: gastric acid secretion (12); pancreatic juice secretion (4); maintenance of gastrointestinal epithelium (21); defecation (2); gastric motility (4); saliva secretion (8); intestinal absorption (34); mastication (5); intestinal motility (1)
Aspect: biological process
Evidence codes: IEA electronic annotation; ISO sequence orthology

Genes annotated directly (2):
- Fabp1 (fatty acid binding protein 1): acts upstream of or within, ISO
- Kcnq1 (potassium voltage-gated channel subfamily Q member 1): acts upstream of or within, ISO | involved in, IEA

Further genes annotated to more specific terms (85):
- Abcb1a (ATP binding cassette subfamily B member 1A)
- Aco1 (aconitase 1)
- Aqp1 (aquaporin 1)
- Aqp5 (aquaporin 5)
- Atp4a (ATPase H+/K+ transporting subunit alpha)
- Cartpt (CART prepropeptide)
- Cckar (cholecystokinin A receptor)
- Cckbr (cholecystokinin B receptor)
- Cd36 (CD36 molecule)
- Cd36l1 (CD36 molecule like 1)
- Cel (carboxyl ester lipase)
- Chrm1 (cholinergic receptor, muscarinic 1)
- Chrm3 (cholinergic receptor, muscarinic 3)
- Chrm5 (cholinergic receptor, muscarinic 5)
- Comt (catechol-O-methyltransferase)
- Copa (coat protein complex I subunit alpha)
- Cracd (capping protein inhibiting regulator of actin dynamics)
- Crhr2 (corticotropin releasing hormone receptor 2)
- Ezr (ezrin)
- F11r (F11 receptor)
- Fabp2 (fatty acid binding protein 2)
- Folh1 (folate hydrolase 1)
- Gcnt3 (glucosaminyl (N-acetyl) transferase 3, mucin type)
- Ghrl (ghrelin and obestatin prepropeptide)
- Gpr39 (G protein-coupled receptor 39)
- Heph (hephaestin)
- Hrh2 (histamine receptor H 2)
- Hspb1 (heat shock protein family B (small) member 1)
- Htr4 (5-hydroxytryptamine receptor 4)
- Il10ra (interleukin 10 receptor subunit alpha)
- Il17a (interleukin 17A)
- Inava (innate immunity activator)
- Ireb2 (iron responsive element binding protein 2)
- Kcnma1 (potassium calcium-activated channel subfamily M alpha 1)
- Kcnn4 (potassium calcium-activated channel subfamily N member 4)
- Ldlr (low density lipoprotein receptor)
- Lep (leptin)
- Lima1 (LIM domain and actin binding 1)
- Lipa (lipase A, lysosomal acid type)
- LOC100360522 (ribosomal protein P1-like)
- LOC134486712 (platelet glycoprotein 4-like)
- Mdk (midkine)
- Mogat2 (monoacylglycerol O-acyltransferase 2)
- Muc13 (mucin 13, cell surface associated)
- Muc2 (mucin 2, oligomeric mucus/gel-forming)
- Muc4 (mucin 4, cell surface associated)
- Neurog1 (neurogenin 1)
- Nkx2-3 (NK2 homeobox 3)
- Nmu (neuromedin U)
- Nod2 (nucleotide-binding oligomerization domain containing 2)
- Npc1 (NPC intracellular cholesterol transporter 1)
- Npc1l1 (NPC1 like intracellular cholesterol transporter 1)
- Nppc (natriuretic peptide C)
- Npr2 (natriuretic peptide receptor 2)
- Pbld1 (phenazine biosynthesis-like protein domain containing 1)
- Pls1 (plastin 1)
- Pnlip (pancreatic lipase)
- Rbp4 (retinol binding protein 4)
- Rplp1 (ribosomal protein lateral stalk subunit P1)
- Scarb1 (scavenger receptor class B, member 1)
- Slc26a6 (solute carrier family 26 member 6)
- Slc26a7 (solute carrier family 26 member 7)
- Slc35g1 (solute carrier family 35, member G1)
- Slc4a9 (solute carrier family 4 member 9)
- Slc52a3 (solute carrier family 52 member 3)
- Slc5a1 (solute carrier family 5 member 1)
- Slc9a4 (solute carrier family 9 member A4)
- Slco1a5 (solute carrier organic anion transporter family, member 1A5)
- Snx10 (sorting nexin 10)
- Sox9 (SRY-box transcription factor 9)
- Strap (serine/threonine kinase receptor associated protein)
- Tff1 (trefoil factor 1)
- Tff2 (trefoil factor 2)
- Tff3 (trefoil factor 3)
- Tifab (TIFA inhibitor)
- Tjp2 (tight junction protein 2)
- Tlr4 (toll-like receptor 4)
- Tlr9 (toll-like receptor 9)
- Tmem237 (transmembrane protein 237)
- Trpc1 (transient receptor potential cation channel, subfamily C, member 1)
- Ugcg (UDP-glucose ceramide glucosyltransferase)
- Vdr (vitamin D receptor)
- Vil1 (villin 1)
- Vsig1 (V-set and immunoglobulin domain containing 1)
- Zfp830 (zinc finger protein 830)
